Organism: Homo sapiens
Source: Harmonizome dataset GeneRIF Biological Term Annotations
Set type: biological term
Association: gene-biological term associations from literature-supported statements describing functions of genes
Measurement: association by literature curation

Genes (9):
TXN, SLC30A1, CACNA1I, KLHL1, HMOX1, CACNA1G, TACR1, CAV3, CACNA1H

Gene list: cav32
